GO Biological Process Annotations 2025
Organism: Homo sapiens
Source: Harmonizome
curated annotations of genes with biological processes

RIPK1 (ripoptosome assembly; The aggregation, arrangement and bonding together of a set of components to form a ripoptosome, a protein complex whose formation can induce an extrinsic apoptotic signaling pathway or a necroptotic signaling pathway. The composition of this protein complex may depend on several factors including nature of the signal, cell type and more. (Gene Ontology, GO_0097343))
FCN1, FCN2, FCN3, SCARB1 (recognition of apoptotic cell; The process in which a cell interprets signals (in the form of specific proteins and lipids) on the surface of a dying cell which it will engulf and remove by phagocytosis. (Gene Ontology, GO_0043654))
CERS1, KAT7 (response to dithiothreitol; Any process that results in a change in state or activity of a cell or an organism (in terms of movement, secretion, enzyme production, gene expression, etc.) as a result of a dithiothreitol stimulus. (Gene Ontology, GO_0072720))
GPNMB, NMBR, OCSTAMP (positive regulation of osteoclast proliferation; Any process that increases the rate, frequency, or extent of the multiplication or reproduction of osteoclasts, resulting in the expansion of an osteoclast cell population. (Gene Ontology, GO_0090290))
MAP2K1, MAP2K2, MAPK1, MAPK3 (regulation of Golgi inheritance; Any process that modulates the rate, frequency or extent of Golgi inheritance. Golgi inheritance is the partitioning of Golgi apparatus between daughter cells at cell division. (Gene Ontology, GO_0090170))
TXN2 (regulation of peptidyl-cysteine S-nitrosylation; Any process that modulates the frequency, rate or extent of peptidyl-cysteine S-nitrosylation. (Gene Ontology, GO_2000169))
BAG3, CAMSAP3, CLIP3 (protein transport along microtubule)
HCAR2, IL6 (neutrophil apoptotic process; Any apoptotic process in a neutrophil, any of the immature or mature forms of a granular leukocyte that in its mature form has a nucleus with three to five lobes connected by slender threads of chromatin, and cytoplasm containing fine inconspicuous granules and stainable by neutral dyes. (Gene Ontology, GO_0001781))
CKB, CKM, CKMT1A, CKMT2 (phosphocreatine biosynthetic process; The chemical reactions and pathways resulting in the formation of phosphocreatine, a phosphagen of creatine which is synthesized and broken down by creatine phosphokinase. (Gene Ontology, GO_0046314))
CLDN3 (establishment of endothelial blood-brain barrier)
AKT1 (regulation of tRNA methylation)
TLR1, TLR2 (detection of triacyl bacterial lipopeptide; The series of events in which a triacylated bacterial lipoprotein stimulus is received by a cell and converted into a molecular signal. Triacylated bacterial lipoproteins are lipopeptides of bacterial origin containing a nonprotein moiety consisting of three acyl groups. (Gene Ontology, GO_0042495))
CDT1, KAT7, PCDHB16 (response to carbohydrate; Any process that results in a change in state or activity of a cell or an organism (in terms of movement, secretion, enzyme production, gene expression, etc.) as a result of a carbohydrate stimulus. (Gene Ontology, GO_0009743))
DARS2, YARS2 (amino acid activation; The modification of an amino acid to an active form, for incorporation into a peptide, protein or other macromolecule. (Gene Ontology, GO_0043038))
PPY (deoxyadenosine metabolic process; The chemical reactions and pathways involving deoxyadenosine, 2-deoxyribosyladenine, one of the four major nucleosides of DNA. (Gene Ontology, GO_0046090))
SLC5A1, SLC5A2 (alpha-glucoside transport)
AASS, CRYM, HYKK, PIPOX, SLC25A21 (lysine metabolic process; The chemical reactions and pathways involving lysine, 2,6-diaminohexanoic acid. (Gene Ontology, GO_0006553))
HAS2, HYAL2, INPP5K, NPPB, NPR1, NPRL3 (positive regulation of urine volume; Any process that increases the amount of urine excreted from the body over a unit of time. (Gene Ontology, GO_0035810))
SLC25A10 (thiosulfate transport)
BGLAP (negative regulation of bone development; Any process that stops, prevents or reduces the frequency, rate or extent of bone development. (Gene Ontology, GO_1903011))
MAT1A, MAT2A, MAT2B, METTL16 (S-adenosylmethionine biosynthetic process; The chemical reactions and pathways resulting in the formation of S-adenosylmethionine, S-(5'-adenosyl)-L-methionine, an important intermediate in one-carbon metabolism. (Gene Ontology, GO_0006556))
CRY1, CRY2 (cellular response to blue light; Any process that results in a change in state or activity of a cell (in terms of movement, secretion, enzyme production, gene expression, etc.) as a result of a blue light stimulus. Blue light is electromagnetic radiation with a wavelength of between 440 and 500nm. (Gene Ontology, GO_0071483))
SORL1 (insulin receptor recycling; The process that results in the return of an insulin receptor to an active state at the plasma membrane. An active state is when the receptor is ready to receive an insulin signal. Internalized insulin receptors can be recycled to the plasma membrane or sorted to lysosomes for protein degradation. (Gene Ontology, GO_0038020))
KLF15, MAGEA2, PARK7, SIRT1 (negative regulation of protein acetylation; Any process that stops, prevents or reduces the frequency, rate or extent of protein acetylation. (Gene Ontology, GO_1901984))
TARS1, TARS2, TARS3 (threonyl-tRNA aminoacylation; The process of coupling threonine to threonyl-tRNA, catalyzed by threonyl-tRNA synthetase. In tRNA aminoacylation, the amino acid is first activated by linkage to AMP and then transferred to either the 2'- or the 3'-hydroxyl group of the 3'-adenosine residue of the tRNA. (Gene Ontology, GO_0006435))
APRT, GART (adenine biosynthetic process; The chemical reactions and pathways resulting in the formation of adenine, 6-aminopurine, one of the five main bases found in nucleic acids and a component of numerous important derivatives of its corresponding ribonucleoside, adenosine. (Gene Ontology, GO_0046084))
DCN, KDR, MLLT11, MYOC, RACK1 (positive regulation of mitochondrial depolarization; Any process that activates, maintains or increases the frequency, rate or extent of the change in the membrane potential of the mitochondria from negative to positive. (Gene Ontology, GO_0051901))
AMPD2, EPHA2, PDE9A, PTHLH, PTRH2 (cyclic purine nucleotide metabolic process; The chemical reactions and pathways involving a cyclic nucleotide, a nucleotide in which the phosphate group is in diester linkage to two positions on the sugar residue and the base is a purine. (Gene Ontology, GO_0052652))
AKR1D1, CYP27A1, CYP46A1, CYP7A1, SCARF1, SNX17 (sterol catabolic process; The chemical reactions and pathways resulting in the breakdown of sterols, steroids with one or more hydroxyl groups and a hydrocarbon side-chain in the molecule. (Gene Ontology, GO_0016127))
APCS, GATA1, PTX3, RAB1A, RAB1B (regulation of glycoprotein metabolic process; Any process that modulates the frequency, rate or extent of glycoprotein metabolic process. (Gene Ontology, GO_1903018))
